regulation of carbohydrate metabolic process
Homo sapiens, Harmonizome dataset GO Biological Process Annotations 2015

Any process that modulates the frequency, rate or extent of the chemical reactions and pathways involving carbohydrates. (Gene Ontology, GO_0006109)

Link: http://amigo.geneontology.org/amigo/term/GO:0006109
Set type: biological process

Genes (142):
- ACER2 (alkaline ceramidase 2)
- ADCYAP1R1 (ADCYAP receptor type I)
- ADIPOQ (adiponectin, C1Q and collagen domain containing)
- ADRA1B (adrenoceptor alpha 1B)
- AKT1 (AKT serine/threonine kinase 1)
- AKT2 (AKT serine/threonine kinase 2)
- AP2A1 (adaptor related protein complex 2 subunit alpha 1)
- ARFGEF1 (ARF guanine nucleotide exchange factor 1)
- ARNT (aryl hydrocarbon receptor nuclear translocator)
- ARPP19 (cAMP regulated phosphoprotein 19)
- BAD (BCL2 associated agonist of cell death)
- C1QTNF1 (C1q and TNF related 1)
- C1QTNF12 (C1q and TNF related 12)
- C1QTNF2 (C1q and TNF related 2)
- C1QTNF3 (C1q and TNF related 3)
- CHP1 (calcineurin like EF-hand protein 1)
- CLK2 (CDC like kinase 2)
- CLTC (clathrin heavy chain)
- COX11 (cytochrome c oxidase copper chaperone COX11)
- DDIT4 (DNA damage inducible transcript 4)
- DUSP12 (dual specificity phosphatase 12)
- DYRK2 (dual specificity tyrosine phosphorylation regulated kinase 2)
- ECD (ecdysoneless cell cycle regulator)
- EGF (epidermal growth factor)
- ENPP1 (ectonucleotide pyrophosphatase/phosphodiesterase 1)
- ENTPD5 (ectonucleoside triphosphate diphosphohydrolase 5)
- EPM2AIP1 (EPM2A interacting protein 1)
- FBP1 (fructose-bisphosphatase 1)
- FGL1 (fibrinogen like 1)
- FKTN (fukutin)
- FOXA2 (forkhead box A2)
- FOXO1 (forkhead box O1)
- GAPDHS (glyceraldehyde-3-phosphate dehydrogenase, spermatogenic)
- GCG (glucagon)
- GCGR (glucagon receptor)
- GCK (glucokinase)
- GCKR (glucokinase regulator)
- GFPT1 (glutamine--fructose-6-phosphate transaminase 1)
- GNMT (glycine N-methyltransferase)
- GPD1 (glycerol-3-phosphate dehydrogenase 1)
- GPER1 (G protein-coupled estrogen receptor 1)
- GPLD1 (glycosylphosphatidylinositol specific phospholipase D1)
- GRB10 (growth factor receptor bound protein 10)
- GSK3A (glycogen synthase kinase 3 alpha)
- GSK3B (glycogen synthase kinase 3 beta)
- HDAC4 (histone deacetylase 4)
- HIF1A (hypoxia inducible factor 1 subunit alpha)
- HRH1 (histamine receptor H1)
- HTR2A (5-hydroxytryptamine receptor 2A)
- IER3 (immediate early response 3)
- IGF1 (insulin like growth factor 1)
- IGF2 (insulin like growth factor 2)
- IGFBP3 (insulin like growth factor binding protein 3)
- IGFBP4 (insulin like growth factor binding protein 4)
- IGFBP5 (insulin like growth factor binding protein 5)
- IL6 (interleukin 6)
- INPP5K (inositol polyphosphate-5-phosphatase K)
- INS (insulin)
- INSR (insulin receptor)
- IRS1 (insulin receptor substrate 1)
- IRS2 (insulin receptor substrate 2)
- KAT2A (lysine acetyltransferase 2A)
- KAT2B (lysine acetyltransferase 2B)
- KHK (ketohexokinase)
- LCMT1 (leucine carboxyl methyltransferase 1)
- LEP (leptin)
- LEPR (leptin receptor)
- LHCGR (luteinizing hormone/choriogonadotropin receptor)
- MAS1 (MAS1 proto-oncogene, G protein-coupled receptor)
- MIDN (midnolin)
- MLXIP (MLX interacting protein)
- MLXIPL (MLX interacting protein like)
- MLYCD (malonyl-CoA decarboxylase)
- MT3 (metallothionein 3)
- MTCL2 (microtubule crosslinking factor 2)
- MTOR (mechanistic target of rapamycin kinase)
- NCOA2 (nuclear receptor coactivator 2)
- NCOR1 (nuclear receptor corepressor 1)
- NFKB1 (nuclear factor kappa B subunit 1)
- NR1D1 (nuclear receptor subfamily 1 group D member 1)
- NR1H4 (nuclear receptor subfamily 1 group H member 4)
- NR3C1 (nuclear receptor subfamily 3 group C member 1)
- OGA (O-GlcNAcase)
- OGT (O-linked N-acetylglucosamine (GlcNAc) transferase)
- P2RX7 (purinergic receptor P2X 7)
- P2RY1 (purinergic receptor P2Y1)
- PASK (PAS domain containing serine/threonine kinase)
- PDGFB (platelet derived growth factor subunit B)
- PDK1 (pyruvate dehydrogenase kinase 1)
- PDK2 (pyruvate dehydrogenase kinase 2)
- PDK3 (pyruvate dehydrogenase kinase 3)
- PDK4 (pyruvate dehydrogenase kinase 4)
- PFKFB1 (6-phosphofructo-2-kinase/fructose-2,6-biphosphatase 1)
- PFKFB2 (6-phosphofructo-2-kinase/fructose-2,6-biphosphatase 2)
- PGAM1 (phosphoglycerate mutase 1)
- PHKG2 (phosphorylase kinase catalytic subunit gamma 2)
- PHLDA2 (pleckstrin homology like domain family A member 2)
- PLEK (pleckstrin)
- PMAIP1 (phorbol-12-myristate-13-acetate-induced protein 1)
- POMC (proopiomelanocortin)
- POU1F1 (POU class 1 homeobox 1)
- PPARA (peroxisome proliferator activated receptor alpha)
- PPARGC1A (PPARG coactivator 1 alpha)
- PPP1CA (protein phosphatase 1 catalytic subunit alpha)
- PPP1CB (protein phosphatase 1 catalytic subunit beta)
- PPP1R3B (protein phosphatase 1 regulatory subunit 3B)
- PPP1R3D (protein phosphatase 1 regulatory subunit 3D)
- PPP1R3F (protein phosphatase 1 regulatory subunit 3F)
- PPP1R3G (protein phosphatase 1 regulatory subunit 3G)
- PPP4R3A (protein phosphatase 4 regulatory subunit 3A)
- PPP4R3B (protein phosphatase 4 regulatory subunit 3B)
- PRKAA1 (protein kinase AMP-activated catalytic subunit alpha 1)
- PRKAA2 (protein kinase AMP-activated catalytic subunit alpha 2)
- PRKAG1 (protein kinase AMP-activated non-catalytic subunit gamma 1)
- PRKAG2 (protein kinase AMP-activated non-catalytic subunit gamma 2)
- PRKCE (protein kinase C epsilon)
- PRKN (parkin RBR E3 ubiquitin protein ligase)
- PTH (parathyroid hormone)
- PTH1R (parathyroid hormone 1 receptor)
- PTK2B (protein tyrosine kinase 2 beta)
- PTPN2 (protein tyrosine phosphatase non-receptor type 2)
- RAMP1 (receptor activity modifying protein 1)
- RANBP2 (RAN binding protein 2)
- RORA (RAR related orphan receptor A)
- RORC (RAR related orphan receptor C)
- SDHAF3 (succinate dehydrogenase complex assembly factor 3)
- SELENOS (selenoprotein S)
- SERPINA12 (serpin family A member 12)
- SESN2 (sestrin 2)
- SIRT1 (sirtuin 1)
- SLC35B4 (solute carrier family 35 member B4)
- SLC51B (SLC51 subunit beta)
- SNCA (synuclein alpha)
- SORBS1 (sorbin and SH3 domain containing 1)
- SRC (SRC proto-oncogene, non-receptor tyrosine kinase)
- STAT3 (signal transducer and activator of transcription 3)
- STK11 (serine/threonine kinase 11)
- TCF7L2 (transcription factor 7 like 2)
- TGFB1 (transforming growth factor beta 1)
- TINF2 (TERF1 interacting nuclear factor 2)
- TMEM59 (transmembrane protein 59)
- WDR5 (WD repeat domain 5)
